# ribonucleotide excision repair

Organism: Dictyostelium discoideum
Source: Gene Ontology annotations
Aspect: biological process
Evidence codes: IBA biological aspect of ancestor

The pathway by which a ribonucleotide is removed from DNA and replaced by a deoxyribonucleotide. The ribonucleotide is incised by RNase H2, and further excised by an endonuclease. The resulting 1 nt gap is then repaired by DNA polymerase and DNA ligase.

Genes annotated directly (2):
- DDB_G0277705 (hypothetical protein): involved in, IBA
- rnaseh2a (RNase H2 subunit A): involved in, IBA

Identifier: GO:1990516
Parent terms: is a mismatch repair involved in maintenance of fidelity involved in DNA-dependent DNA replication
